RNA endonuclease activity producing 3'-phosphomonoesters, hydrolytic mechanism
Bos taurus, Gene Ontology annotations

Catalysis of the hydrolysis of ester linkages within ribonucleic acids by creating internal breaks to yield 3'-phosphomonoesters.

Identifier: GO:0016892
Synonyms: endoribonuclease activity, producing 3'-phosphomonoesters; endoribonuclease activity, producing other than 5'-phosphomonoesters
Parent terms: is a RNA endonuclease activity; is a hydrolase activity, acting on ester bonds
Aspect: molecular function
Evidence codes: ISS sequence or structural similarity

Genes annotated directly (1):
- RIDA (reactive intermediate imine deaminase A homolog): enables, ISS
